Organism: Rattus norvegicus
Source: Gene Ontology annotations
Aspect: biological process
Evidence codes: IEP expression pattern

Genes annotated directly (1):
- Ppp1r15a (protein phosphatase 1, regulatory subunit 15A): involved in, IEP PMID:22174933

GO term: cellular response to methamphetamine hydrochloride
Any process that results in a change in state or activity of a cell (in terms of movement, secretion, enzyme production, gene expression, etc.) as a result of a methamphetamine hydrochloride stimulus.
Identifier: GO:1904314
Synonyms: cellular response to methamphetamine HCL
Parent terms: is a cellular response to amine stimulus; is a response to methamphetamine hydrochloride
